Organism: Danio rerio
Source: ZFIN single-gene phenotypes, by affected structure or process
Aspect: zebrafish anatomy

Genes whose perturbation gives this phenotype (6):
- aldh1a2 (aldehyde dehydrogenase 1 family, member A2): (anatomical region decreased size) rw0Tg + MO2-aldh1a2 ZDB-PUB-130903-28
- capn1a (calpain 1, (mu/I) large subunit a): (mislocalised) rw0Tg + MO1-capn1a ZDB-PUB-160507-4
- cep55l (centrosomal protein 55 like): (spatial pattern) cep55l<uy25/uy25>; rw0Tg ZDB-PUB-190801-24; (disorganized) cep55l<uy25/uy25>; rw0Tg ZDB-PUB-190801-24; (decreased size) cep55l<uy25/uy25>; rw0Tg ZDB-PUB-190801-24
- cyp26a1 (cytochrome P450 family 26 subfamily A member 1): (neuron mislocalised posteriorly) cyp26a1<rw716/rw716>; ch103Tg ZDB-PUB-200422-2; (neuron mislocalised anteriorly) cyp26a1<rw716/rw716>; ch103Tg ZDB-PUB-200422-2
- gli1 (GLI family zinc finger 1): (absent) gli1<te370a/te370a> ZDB-PUB-990525-4
- rbm7 (RNA binding motif protein 7): (shortened) rw0Tg + MO1-rbm7 ZDB-PUB-160520-7

Further genes annotated to more specific terms (5):
rras pals1a gmds prkci epb41l5

Phenotype: motor nucleus of vagal nerve
Identifier: ZFA:0000387
Synonyms: motor nucleus of X; motor nucleus X; nucleus motorius of nervi vagi; nX
Parent terms: is a hindbrain nucleus; part of vagal lobe
Child terms with annotated genes: dorsolateral motor nucleus of vagal nerve (5)
